Gene set: H3K4me2 A549 hg19
Species: Homo sapiens
Database: Enrichr library ENCODE Histone Modifications 2015
Set type: genes marked by a histone modification in a cell type, from ChIP-seq
Resource: http://genome.ucsc.edu/ENCODE/downloads.html

Genes (2720):
AANAT, ABAT, ABCA8, ABCB4, ABCC6P1, ABCD2, ABHD1, ABHD14B, ABLIM2, ABTB1, ACAD8, ACAD9, ACAN, ACHE, ACKR3, ACO2, ACOT1, ACOT12, ACSS3, ACTBL2, ACTL6B, ACTR6, ACVR1, ACVR1C, ACVR2A,
ACY1, ACY3, ACYP1, ADAM11, ADAM15, ADAM23, ADAM28, ADAMTS12, ADAMTS6, ADAMTS8, ADAMTSL5, ADARB2, ADARB2-AS1, ADAT2, ADCY6, ADCYAP1R1, ADGB, ADGRA1, ADGRF2P, ADGRV1, ADORA1, ADORA3, ADRB1, ADRB3, AFAP1L1,
AFDN, AFF2, AGBL4, AGMAT, AGTR1, AHCY, AHSA1, AIF1L, AIP, AK1, AK7, AK8, AK9, AKAP5, AKAP7, AKR7A2, AKTIP, ALDH3A1, ALDH3A2, ALDH5A1, ALG11, ALG2, ALKAL1, ALKBH4, ALKBH7,
ALOX5AP, ALPL, ALX4, AMACR, AMER2, AMIGO1, AMMECR1L, AMN1, ANAPC13, ANAPC2, ANKDD1A, ANKHD1, ANKHD1-EIF4EBP3, ANKIB1, ANKRD13D, ANKRD16, ANKRD18B, ANKRD18DP, ANKRD22, ANKRD27, ANKRD31, ANKRD35, ANKRD36BP2, ANKRD39, ANKRD42,
ANKRD45, ANKRD49, ANKRD54, ANKRD9, ANKS4B, ANKZF1, ANO1, ANO3, ANO4, ANO7, ANO9, ANPEP, ANXA10, ANXA2P2, AP2A1, AP4B1, AP5M1, AP5Z1, APH1B, APLN, APOBEC3B, APOC1, APOD, APOM, APOOL,
ARAP2, ARB2BP, AREL1, ARFIP2, ARG2, ARHGAP22, ARHGDIG, ARHGEF16, ARHGEF37, ARHGEF40, ARHGEF9, ARID3B, ARIH2OS, ARK2C, ARL15, ARL16, ARL2, ARL2-SNX15, ARL6, ARL9, ARMC3, ARMC6, ARMC7, ARMC9, ARMH4,
ARNT2, ARRDC4, ARSK, ART1, ARV1, ARVCF, AS3MT, ASAP3, ASB16-AS1, ASB7, ASTE1, ASXL3, ATF1, ATG2B, ATG3, ATG9A, ATOH1, ATOSA, ATP12A, ATP13A4, ATP23, ATP2B2, ATP2B4, ATP2C1, ATP2C2,
ATP5MC1, ATP5MK, ATP6AP2, ATP6V0A1, ATP6V1C2, ATP8A1, ATP8B4, ATRAID, ATRIP, ATRNL1, ATXN7L2, AUNIP, AUTS2, AVPR2, AXDND1, B3GALT6, B3GNT4, B3GNT9, B9D1, BACE1, BACE2, BAG1, BAIAP2, BAIAP3, BANF1,
BATF2, BATF3, BBS9, BCAP31, BCAS3, BCL10, BCL2L15, BCO2, BCRP2, BCS1L, BEX2, BEX4, BEX5, BFAR, BHLHE23, BICDL3P, BIRC2, BIRC7, BLM, BLOC1S3, BLTP2, BLVRA, BMAL1, BMF, BMP3,
BMP8A, BMP8B, BMS1P4, BNIP3, BOD1, BORA, BPGM, BPHL, BPNT1, BRAP, BRF2, BRSK1, BSCL2, BSN, BSN-DT, BST1, BTBD17, BTBD6, BTN3A1, BTN3A2, BTN3A3, C10orf90, C11ORF48, C12orf42, C12orf56,
C12orf60, C14orf119, C14orf132, C16orf46, C17orf100, C19orf44, C19orf47, C19orf73, C1orf226, C1QL2, C1QL4, C1S, C2orf42, C3, C3orf62, C3orf70, C3orf80, C4BPA, C4BPB, C5orf22, C6orf52, C8orf48, C9orf163, C9orf78, CA11,
CA2, CA9, CACFD1, CACNA1C, CACNB2, CACNG6, CADM4, CALCA, CALCRL, CALHM4, CALHM5, CAMK2N2, CAMK4, CAMSAP1, CAND2, CAPG, CAPN10, CAPN5, CAPN6, CAPS2, CARD11, CARINH, CARMIL2, CAT, CATSPERE,
CAVIN3, CBX2, CBY1, CC2D2A, CCDC121, CCDC13, CCDC136, CCDC138, CCDC146, CCDC149, CCDC15, CCDC162P, CCDC171, CCDC181, CCDC184, CCDC28B, CCDC39, CCDC57, CCDC6, CCDC63, CCDC82, CCDC88C, CCKBR, CCL23, CCN1,
CCNE1, CCRL2, CCS, CD14, CD163L1, CD200, CD40, CD80, CD99L2, CDC123, CDC23, CDC37L1, CDC42BPB, CDC42EP5, CDC45, CDC73, CDH10, CDH18, CDH19, CDH23, CDH9, CDHR1, CDHR4, CDYL2, CECR2,
CELF6, CEND1, CENPBD1P, CENPH, CENPL, CENPN, CENPQ, CEP126, CEP162, CEP170B, CEP41, CEP57, CEP63, CEP83, CES2, CES3, CFAP144, CFAP221, CFAP263, CFAP300, CFAP410, CFAP43, CFAP45, CFAP46, CFAP47,
CFAP65, CFAP68, CFAP70, CFAP73, CFAP91, CFAP92, CFDP1, CFH, CFI, CFL1, CFTR, CGGBP1, CGN, CH25H, CHAC1, CHAMP1, CHD5, CHD9, CHERP, CHFR, CHGA, CHIC2, CHLSN, CHMP4C, CHRAC1,
CHRDL1, CHRDL2, CHST13, CHST9, CHTF8, CIAO2B, CIB2, CIMAP1C, CIMIP2C, CIMIP5, CIPC, CISH, CITED1, CLBA1, CLCN6, CLCN7, CLDN23, CLHC1, CLIC3, CLP1, CLPSL2, CLPTM1L, CLUL1, CLVS2, CLXN,
CLYBL, CMPK2, CNOT3, CNOT6L, CNOT9, CNP, CNPY1, CNPY4, CNTN2, CNTN4, COL23A1, COL3A1, COL4A6, COL6A1, COL6A2, COL7A1, COMMD10, COMMD3, COMMD3-BMI1, COPG1, COPG2, COPS6, COQ10B, CORO1A, CORO2B,
COX15, COX4I1, COX7A2, CPA6, CPB2, CPE, CPN1, CPNE7, CPNE8, CPSF3, CPSF4, CPSF7, CPVL, CPZ, CR1L, CRABP2, CRACDL, CRACR2A, CRELD2, CRIP2, CRIP3, CRISPLD2, CRLF2, CRNDE, CRPPA,
CRYL1, CSF2, CSRP2, CTDP1, CTH, CTNNA2, CTNNA3, CTNNB1, CTNNBIP1, CTNND2, CTNS, CTSH, CTU2, CUL9, CWH43, CXADR, CXCL6, CYB561A3, CYB561D2, CYB5D1, CYB5R1, CYB5R2, CYP26A1, CYP2J2, CYP2S1,
CYP2U1, CYP39A1, CYP4F11, CYP4F12, CYP4F22, CYP4V2, CYRIA, CYSRT1, DAAM2, DACH2, DACT1, DAGLB, DAND5, DAPK2, DAPK3, DAPL1, DARS2, DBI, DCAF16, DCHS2, DCLK1, DCTN5, DDC, DDO, DDX12P,
DDX42, DDX49, DDX51, DDX54, DDX59, DDX6, DDX60, DDX60L, DEF8, DEFB1, DEGS2, DELE1, DEMA1, DENND1A, DENND2C, DENND6B, DERL2, DET1, DEXI, DGAT2, DGKE, DGKG, DHDDS, DHH, DHODH,
DHRS7B, DHX35, DHX38, DHX57, DHX58, DIAPH3, DIP2A, DIPK1A, DIRAS2, DIRC3, DIS3, DIS3L2, DISP2, DISP3, DKK3, DLG3, DLK1, DLX1, DMAC2L, DMAP1, DMRT1, DMXL1, DNAAF11, DNAAF3, DNAAF8,
DNAH6, DNAI2, DNAI3, DNAJA2, DNAJB2, DNAJB5, DNAJC11, DNAJC14, DNAJC19, DNAJC27, DNAJC27-AS1, DNAJC3, DNAJC6, DNER, DNMT3A, DNPEP, DOC2A, DOCK3, DOCK6, DOCK9, DOK6, DOK7, DOLK, DPH3, DPP7,
DPY19L3, DPY30, DRC1, DRC2, DRC7, DSC3, DSCAM, DSEL, DSN1, DTD2, DTWD1, DTX3L, DUS4L, DUSP18, DUSP2, DUSP23, DXO, DYNC1I1, DYNLRB1, DYNLRB2, DYNLT2, DZANK1, EBF1, ECD, ECM1,
EDA, EDC3, EEF1AKMT2, EEF1DP3, EFCAB12, EFCAB6, EFCAB7, EFCC1, EFHB, EFHC2, EFS, EGF, EGFEM1P, EIF2B1, EIF3J, EIF4EBP3, EIF4ENIF1, EIF6, ELAPOR2, ELAVL2, ELL3, ELMOD1, ELOF1, ELOVL3, ELP1,
ELP2, ELP4, EMBP1, EMC3, EMC4, EMC8, EMID1, EML5, EMSY, ENAH, ENDOV, ENHO, ENO4, ENPEP, ENPP1, ENPP4, ENTPD3, ENTPD3-AS1, ENTR1, ENY2, EOGT, EPB41L3, EPB41L4A, EPC2, EPCAM,
EPG5, EPHB3, EPHX2, EPSTI1, ERBB2, ERCC1, ERCC6, ERCC6L2-AS1, ERG28, ERICH3, ERICH4, ERICH6, ERICH6B, ERMAP, ERMARD, ESAM, ESCO2, ESM1, ESRP1, ESYT1, ETFA, ETS1, EVI5, EWSAT1, EXD3,
EXOC3, EXOC5, EXOSC5, EXOSC7, EXOSC9, F13B, F5, F7, FAABTP, FAH, FAHD2A, FAHD2B, FAM110C, FAM114A2, FAM117A, FAM13C, FAM149B1, FAM161B, FAM162B, FAM169A, FAM181B, FAM186A, FAM201A, FAM20A, FAM216A,
FAM225B, FAM229B, FAM3A, FAM3C, FAM43B, FAM50B, FAM81A, FAM86C1P, FAN1, FANCD2, FARS2, FAXC, FBF1, FBLN5, FBLN7, FBXL18, FBXL6, FBXO10, FBXO16, FBXO2, FBXO28, FBXO39, FBXO45, FBXO47, FBXO6,
FBXO8, FCF1, FCHSD1, FCSK, FDXR, FER1L6-AS1, FFAR4, FGD6, FGF12, FGF14-IT1, FGF19, FGFBP2, FGFR2, FHIP1A, FHIP2B, FIG4, FKBP15, FLCN, FLJ16779, FLJ30679, FLJ42393, FLJ46300, FLT1, FLT4, FLYWCH2,
FMO4, FN3K, FNIP2, FOS, FOXD3, FOXI2, FOXJ1, FOXM1, FOXO4, FOXP4, FOXRED2, FPGS, FRA10AC1, FREM2, FRMD4B, FRMPD1, FRRS1L, FTO, FUZ, FXYD5, FXYD7, FZD1, FZD9, G0S2, GAB1,
GABARAPL2, GABPB2, GABRA3, GABRQ, GABRR3, GADD45G, GADL1, GAL3ST1, GALNS, GALNT12, GALNTL6, GARIN2, GAS2, GATAD2A, GBP1, GBP2, GBP4, GBX1, GCHFR, GCOM1, GDF6, GDPD3, GDPD5, GEMIN2, GFOD3P,
GGACT, GGPS1, GGT7, GIMAP2, GINM1, GIPC1, GK, GKN2, GLB1L2, GLB1L3, GLDC, GLI3, GLIDR, GLIPR1L1, GLIPR2, GLOD5, GLP1R, GLRA2, GLRA3, GLS2, GLT8D1, GLT8D2, GLTP, GLUD2, GLYATL1,
GM2A, GMCL1, GMDS, GMNC, GMPPA, GNAO1, GNAO1-AS1, GNAZ, GNG13, GNMT, GNPDA1, GNPTG, GNS, GOLGA1, GOLGA2, GOLGA7B, GOLGA8A, GOLT1B, GOT1, GPAM, GPATCH11, GPC2, GPC4, GPC5, GPR107,
GPR137B, GPR155, GPR156, GPR162, GPR20, GPR27, GPR3, GPR37L1, GPR78, GPR83, GPR87, GPRASP3, GPRC5B, GPRC5C, GPRIN1, GPX1, GRHL1, GRIA2, GRK3, GRM3, GRWD1, GSG1L, GSTA4, GSTM2, GSTM4,
GSTZ1, GTF2F1, GTF2H1, GTF2H3, GTPBP10, GUCY1A2, GUSBP1, GUSBP5, H2AC17, H2BC18, H2BC21, H2BP1, HAAO, HACD4, HACL1, HAND2, HAP1, HAPLN2, HAUS2, HAUS5, HAUS7, HCAR2, HCAR3, HCN1, HDAC11,
HDAC3, HDAC4, HDAC5, HDAC6, HDIP1, HEATR5B, HECTD2, HELQ, HELZ, HENMT1, HES2, HEYL, HGS, HHLA2, HIRA, HIRIP3, HIVEP3, HLF, HMCN1, HMG20A, HMGCLL1, HMMR, HMSD, HMX2, HOOK1,
HOXB13, HOXC10, HOXC9, HOXD13, HPCA, HPS5, HPSE, HRH1, HRH2, HRH3, HSD11B1L, HSD11B2, HSD17B7, HSD17B7P2, HSDL2, HSF1, HTR1B, HTR2A, HTR3E, HTR6, HUNK, HYAL3, HYDIN, HYKK, HYPK,
ICAM1, ID3, IDH3G, IFI6, IFIH1, IFIT1, IFNLR1, IFT172, IFT22, IFT52, IFT56, IFT70A, IFT74, IGF2BP2-AS1, IGFBP3, IGFBPL1, IGFL4, IGHMBP2, IGSF8, IGSF9B, IKBIP, IKBKB, IKZF1, IKZF2, IKZF3,
IL10RA, IL11RA, IL12A, IL17D, IL1B, IL1RAPL2, IL21R, IL5RA, ILDR1, IMP4, IMPA1, INGX, INHBB, INKA1, INPP5F, INPP5K, INSR, INTS11, INTS15, INTS8, IPO13, IQGAP2, IRAK1, IRAK3, IRF2BPL,
IRF4, IRF6, IRX6, ISCA2, ISG15, ISM2, ISY1, ISY1-RAB43, ITCH, ITGA1, ITGA10, ITGAX, ITGB3BP, ITGBL1, ITPA, ITPR1, ITPR3, ITPRIP, JAZF1-AS1, JMJD1C, JMJD6, JOSD2, JPH1, JPH2, JPH3,
JRKL, KANK3, KANK4, KATNAL2, KAZALD1, KBTBD11, KBTBD4, KBTBD7, KBTBD8, KCNA4, KCNC4, KCND1, KCNH6, KCNIP2, KCNJ11, KCNK2, KCNMB4, KCNS2, KCNT1, KCNT2, KCNV1, KCTD10, KCTD13, KCTD14, KCTD15,
KCTD9, KDELR3, KHDRBS3, KIAA0232, KIAA0319L, KIAA0753, KIAA1217, KIF14, KIF19, KIF1A, KIF23, KIF24, KIF6, KIRREL2, KLC3, KLC4, KLF11, KLF15, KLHDC7A, KLHDC8B, KLHDC9, KLHL22, KLHL32, KLK13, KLRC2,
KMO, KMT5A, KNDC1, KNOP1, KPNA7, KPTN, KRABD3, KRIT1, KRT10-AS1, KRTAP10-5, KRTCAP2, KSR1, L2HGDH, L3MBTL4, LACC1, LAMA2, LAMB2, LAMC3, LANCL1, LAT2, LBX1, LCN15, LDAH, LDHC, LEAP2,
LETM1, LGALS2, LGALSL, LGI3, LGR5, LGR6, LHCGR, LHFPL5, LIG1, LIMA1, LIN52, LINC00051, LINC00111, LINC00114, LINC00339, LINC00410, LINC00460, LINC00471, LINC00482, LINC00488, LINC00921, LINC01530, LINC01546, LINC01588, LINC01816,
LINC02249, LINC02872, LINC02901, LINC02913, LINC03122, LIPT1, LIX1, LLGL2, LLPH, LMNTD1, LNPK, LOC100009676, LOC100129361, LOC100129387, LOC100129427, LOC100130148, LOC100130238, LOC100130522, LOC100130700, LOC100130950, LOC100130987, LOC100131067, LOC100131208, LOC100131496, LOC100131551,
LOC100132352, LOC100132707, LOC100133957, LOC100134368, LOC100144597, LOC100190938, LOC100271702, LOC100271836, LOC100287015, LOC100287036, LOC100287042, LOC100287482, LOC100289178, LOC100289495, LOC100292680, LOC100294362, LOC100422737, LOC100499227, LOC100505681, LOC100505715, LOC100505894, LOC100505989, LOC100506023, LOC100506033, LOC100506178,
LOC100506314, LOC100506368, LOC100506385, LOC100506462, LOC100506474, LOC100506688, LOC100506776, LOC100506930, LOC100507066, LOC100507300, LOC100507462, LOC100507466, LOC100507564, LOC100507582, LOC100507589, LOC100628307, LOC100859930, LOC144481, LOC144486, LOC146336, LOC148709, LOC151174, LOC152225, LOC155060, LOC201617,
LOC219347, LOC253039, LOC257358, LOC283143, LOC283194, LOC283481, LOC283683, LOC284023, LOC284408, LOC284751, LOC284837, LOC285375, LOC286002, LOC286189, LOC338651, LOC339529, LOC375190, LOC387646, LOC387723, LOC387895, LOC388630, LOC389705, LOC389765, LOC392232, LOC400456,
LOC400657, LOC401074, LOC401397, LOC401431, LOC440461, LOC441242, LOC641298, LOC642236, LOC642852, LOC643037, LOC643201, LOC643387, LOC643542, LOC643733, LOC646278, LOC646324, LOC646851, LOC647323, LOC648691, LOC727710, LOC728012, LOC728024, LOC728554, LOC728613, LOC728739,
LOC728743, LOC728819, LOC729156, LOC729852, LOC729911, LOC730102, LOC731275, LOC84931, LOC91450, LOC92249, LPAR2, LPAR3, LPAR4, LPAR5, LPIN2, LRAT, LRCH3, LRFN3, LRFN5, LRP1, LRP3, LRP4, LRRC15, LRRC31, LRRC32,
LRRC37A5P, LRRC3B, LRRC40, LRRC57, LRRC58, LRRC61, LRRC71, LRRC75B, LRRK1, LRRN1, LRRTM1, LRWD1, LSS, LURAP1, LUZP2, LY75, LY75-CD302, LYAR, LYL1, LYPD5, LYPLA2, LYRM2, LYRM7, LYRM9, LYSET,
LYSMD1, LZTR1, MACF1, MACROD1, MAD2L2, MAF, MAGEE2, MAGEH1, MAGEL2, MAGOH, MAL2, MAML1, MAN1A1, MAN2C1, MANSC1, MAP2K5, MAP3K11, MAP3K13, MAP4K2, MAP7D2, MAPK12, MAPK15, MAPK3, MAPK9, MAPKAPK3,
MAPKAPK5, MAPRE3, MARCHF1, MARF1, MARK1, MAT1A, MATCAP1, MBLAC1, MBOAT1, MBOAT4, MCF2L, MCFD2, MCM10, MCM3, MCM5, MCM8, MCMDC2, MCOLN3, MCPH1, MCRIP1, MCRS1, MCTP1, MDGA1, ME1, MEA1,
MED11, MED16, MED20, MED25, MED28, MED31, MED8, MEDAG, MEGF6, MEIOC, MERTK, METAP1D, METTL1, METTL23, METTL24, METTL26, METTL5, MEX3A, MFAP3, MFF, MFN1, MFSD8, MGC14436, MGC16275, MGC16703,
MIA2, MIB1, MICAL1, MICAL2, MICOS13, MIF4GD, MIGA2, MIOS, MIR1184-1, MIR1184-2, MIR1184-3, MIR132, MIR1469, MIR16-2, MIR18A, MIR19A, MIR20A, MIR2117, MIR22, MIR3148, MIR3173, MIR3185, MIR3197, MIR320A, MIR34B,
MIR3648-1, MIR3665, MIR378D2, MIR4295, MIR4435-1, MIR4435-2, MIR4451, MIR4645, MIR4783, MIR4784, MIR4787, MIR4788, MIR591, MIR592, MIR628, MIR648, MIR658, MIR676, MIR760, MIR9-2, MITD1, MITF, MIX23, MLF1, MLLT10P1,
MMP10, MMP19, MMP28, MMUT, MN1, MNS1, MOAP1, MOB3B, MOGAT3, MOGS, MORN2, MOXD1, MPV17L2, MPZL3, MRE11, MRM2, MRNIP, MROCKI, MRPL2, MRPL20, MRPL21, MRPL30, MRPL39, MRPL41, MRPL45,
MRPL46, MRPL50, MRPL55, MRPL9, MRPS11, MRPS18C, MRPS23, MRPS27, MRPS7, MT1A, MT1F, MT2A, MTFR2, MTG2, MTHFD1, MTHFR, MTHFSD, MTIF2, MTIF3, MTMR12, MTX1, MUC13, MUTYH, MVD, MVK,
MX2, MXD1, MYCBP, MYCBP2, MYDGF, MYH14, MYO1D, MYO6, MYO9B, MYZAP, MZT1, MZT2A, MZT2B, NAA15, NAA20, NAA80, NAGA, NAGPA, NALCN, NALF2, NAP1L2, NAP1L3, NAPRT, NAT9, NBPF1,
NCAPH2, NCK1, NCLN, NCOR1, NCR1, NDOR1, NDUFA11, NDUFAB1, NDUFAF1, NDUFAF2, NDUFAF3, NDUFAF8, NDUFB9, NDUFS3, NDUFS8, NECAP1, NEK10, NELL1, NEMP2, NEO1, NEURL1, NEURL1B, NEURL2, NEURL3, NEURL4,
NEUROD1, NEUROD4, NEUROD6, NEUROG1, NFASC, NFATC4, NFE2, NFKBIZ, NFS1, NFX1, NGEF, NHLRC2, NHLRC4, NHSL2, NICN1, NIF3L1, NIPAL1, NIPSNAP3B, NKD1, NKX2-2, NKX2-4, NLRP11, NME6, NMNAT1, NMRK1,
NMT1, NMU, NMUR1, NMUR2, NNT, NOL4, NOL7, NOL8, NOP2, NOP9, NOS1AP, NOX1, NPAT, NPC2, NPFFR2, NPHP1, NPR1, NR1H2, NR1H4, NSD2, NSFL1C, NSMCE1, NSUN2, NT5C1A, NTAQ1,
NTS, NTSR2, NUCB2, NUDCD1, NUDT1, NUDT22, NUP188, NUPR1, OAF, OAS2, OASL, OBI1, OGFOD3, OLFM1, OLFM2, OLFML3, OLMALINC, OLR1, ONECUT1, OPHN1, OPLAH, OPRD1, ORAI2, ORC3, OSBP2,
OSCP1, OSTCP1, OVOL2, OXGR1, OXNAD1, P2RX4, P2RY2, P3H4, PABPC5, PADI2, PAF1, PAICS, PAIP1, PAIP2B, PAK1IP1, PAK5, PAK6-AS1, PALB2, PALLD, PALM2AKAP2, PAN2, PARD3B, PARP10, PARP16, PASK,
PAX6-AS1, PAXX, PBLD, PCBP1-AS1, PCDH18, PCDH19, PCDHA1, PCDHA12, PCDHA2, PCDHA3, PCDHA4, PCDHA5, PCDHA8, PCDHAC1, PCDHB1, PCDHB10, PCDHB14, PCDHB15, PCDHB7, PCDHB8, PCDHGA1, PCDHGA12, PCDHGA5, PCDHGB4, PCDHGB5,
PCDHGB7, PCDHGC3, PCED1A, PCIF1, PCLO, PCSK6, PCYOX1, PCYT1B, PDAP1, PDCD1LG2, PDCL3, PDE8B, PDGFA, PDHB, PDSS2, PDXDC2P, PECR, PEMT, PER3, PET100, PEX11G, PEX12, PEX13, PEX26, PEX3,
PGAM5, PGAP6, PGBD2, PGCKA1, PGGHG, PGLS, PGM2, PGM5, PGS1, PHB1, PHC1, PHF24, PHF7, PHKG1, PHOSPHO1, PHYHIPL, PIAS3, PID1, PIGK, PIGP, PIGV, PIK3AP1, PIK3CA, PIK3R2, PIMREG,
PIP5KL1, PKHD1L1, PKIA, PKMYT1, PLA1A, PLA2G15, PLA2G4C, PLA2R1, PLAAT1, PLAG1, PLAT, PLCD4, PLCE1, PLCG2, PLCL1, PLD2, PLD3, PLEKHA2, PLEKHA4, PLEKHH1, PLEKHM1P1, PLEKHO2, PLIN2, PLIN5, PLLP,
PLOD1, PLOD3, PLPPR1, PLPPR3, PLPPR5, PLXDC2, PLXNA4, PLXNB1, PMAIP1, PMPCA, PMS1, PMS2P1, PMVK, PNMA2, PNMA3, PNO1, PODNL1, POFUT2, POLDIP2, POLK, POLM, POLR1H, POLR2B, POLR2I, POLR2J2,
POLR2J4, POLR3D, POLR3K, POM121, POMT2, POP4, PORCN, POU4F1, POU4F2, PPARA, PPAT, PPDPF, PPFIBP2, PPM1J, PPM1M, PPOX, PPP1R14C, PPP1R1A, PPP1R36, PPP1R3D, PPP1R42, PPP2R3B, PPP2R5B, PPP4R3B, PQBP1,
PRAME, PRDM6, PRDX5, PRDX6, PRELID3A, PREX2, PRG4, PRKCB, PRKCD, PRKCZ, PRR29, PRRT4, PRSS22, PRSS35, PRTFDC1, PRUNE2, PRXL2B, PSMB1, PSMD13, PSMD5, PTCD2, PTCHD4, PTGER2, PTK2, PTPA,
PTPN23, PTPN3, PTPN5, PTPRQ, PTRHD1, PWP1, PWWP2B, PWWP3B, PXYLP1, PYCR1, PYGO2, QPCT, QRSL1, QTGAL, R3HDM1, RAB11FIP4, RAB1B, RAB20, RAB27A, RAB2B, RAB30, RAB3B, RAB3IL1, RAB40B, RAB42,
RAB43, RAB4B, RAB4B-EGLN2, RAB5B, RABEP2, RABEPK, RABGGTA, RABL2B, RAC3, RAD21L1, RAD51AP2, RAD9A, RAET1G, RAET1K, RAET1L, RALYL, RAMP2, RAMP3, RANBP3, RAP1GAP, RARS2, RASA1, RASA4, RASGEF1B, RASSF5,
RASSF8, RAVER1, RBM18, RBM20, RBM34, RBM42, RCE1, RCOR3, RDH13, RECQL4, REEP3, REEP4, RELL2, REM1, REP15, RERG, RET, RETREG3, RFC2, RFPL2, RFTN1, RFX3, RFX6, RFX7, RFXANK,
RGS10, RGS16, RGS2, RGS20, RGS7, RGS7BP, RGS9, RHNO1, RHPN1, RHPN1-AS1, RIC3, RIC8A, RIGI, RIIAD1, RIMKLA, RIMOC1, RIMS1, RIMS3, RINL, RIPOR2, RLN1, RLN2, RMND5B, RNASE4, RNASEH1,
RNASEH1-DT, RNF14, RNF166, RNF181, RNF187, RNF212, RNF222, RNF223, RNF25, RNF32, RNF32-DT, RNF39, RNGTT, RNLS, RNU4ATAC, ROGDI, ROMO1, ROPN1L, RPA1, RPGRIP1L, RPPH1, RPRD1B, RPRD2, RPRM, RPS25,
RPS6KA6, RPUSD1, RRAD, RRAGC, RRAGD, RRP9, RSAD2, RSPH14, RSPH4A, RTF1, RTKN2, RTL5, RTN4RL2, RTP4, RUFY4, RUNDC3B, RUSC1-AS1, RWDD1, RWDD4, RYR1, RYR3, S100A13, S100A5, S1PR1, SACK1A,
SACK1B, SAFB, SAMD12, SAMD14, SAMD4A, SANBR, SAP30BP, SAR1B, SARNP, SART3, SAXO6, SBDSP1, SBK1, SBK2, SCAMP1, SCAMP5, SCARA5, SCARNA9L, SCFD1, SCG2, SCG3, SCGB1D2, SCIN, SCLY, SCN1B,
SCN3A, SCN3B, SCN4B, SCN5A, SCNM1, SCP2, SCPEP1, SCRIB, SCUBE2, SDF2, SDF4, SDHAF4, SDHAP3, SDHD, SDK1, SDK2, SDS, SEC14L1, SEC24C, SELENOF, SELENOP, SEMA3G, SEMA4F, SEMA5B, SEMA6C,
SENP2, SEPTIN12, SEPTIN7P9, SERF2, SERGEF, SERHL2, SERINC5, SERP1, SERPINA10, SERPINB9P1, SERPINH1, SESN1, SETBP1, SETDB2, SEZ6, SF3B2, SFRP2, SFRP4, SFT2D1, SGK1, SGMS1, SGPP2, SGSH, SH2B1, SH2B3,
SH3BGRL2, SH3BP1, SHISA5, SHISAL2A, SHROOM2, SIDT2, SIMC1, SIRAL1, SIRT2, SIRT4, SKA3, SKAP1, SLAMF7, SLAMF9, SLC10A3, SLC10A7, SLC12A9, SLC13A5, SLC15A1, SLC16A1, SLC16A10, SLC16A13, SLC16A4, SLC17A1, SLC17A5,
SLC18B1, SLC1A1, SLC22A11, SLC22A15, SLC25A14, SLC25A19, SLC25A21, SLC25A23, SLC25A27, SLC25A42, SLC25A5-AS1, SLC26A11, SLC26A5, SLC29A2, SLC2A13, SLC31A1, SLC32A1, SLC35A2, SLC35A4, SLC35D4, SLC35F1, SLC35F4, SLC38A12, SLC38A9, SLC39A13,
SLC41A1, SLC43A2, SLC43A3, SLC44A1, SLC49A4, SLC4A11, SLC4A4, SLC4A8, SLC50A1, SLC52A1, SLC52A2, SLC52A3, SLC5A8, SLC5A9, SLC60A1, SLC66A1, SLC66A1LP, SLC68A1, SLC6A11, SLC6A12, SLC6A14, SLC6A17, SLC6A4, SLC6A5, SLC6A7,
SLC7A9, SLC9B1, SLCO1B1, SLCO3A1, SLCO4A1, SLEAR, SLFN12L, SLN, SMAGP, SMC2, SMCHD1, SMG6, SMIM10L2A, SMIM10L2B, SMIM19, SMIM26, SMIM43, SMIM8, SMOC2, SMPD2, SMPDL3B, SMYD5, SNAI2, SNAR-E, SNCAIP,
SNCB, SNHG20, SNIP1, SNORA16A, SNORA17B, SNORA71A, SNORA71C, SNORA84, SNORA9, SNORD100, SNORD110, SNORD24, SNORD27, SNORD32A, SNORD4A, SNORD50A, SNORD58C, SNORD59A, SNORD65, SNORD72, SNORD77, SNORD82, SNPH, SNRNP25, SNRNP40,
SNTA1, SNX12, SNX30, SOBP, SOCS1, SON, SORCS3, SOSTDC1, SOWAHA, SOWAHB, SOWAHD, SP110, SP140L, SP2, SP4, SP5, SPA17, SPAG7, SPATA2, SPATA33, SPATA4, SPHK1, SPINK2, SPMIP4, SPNS1,
SPNS2, SPPL2A, SPRY3, SPRYD3, SPSB3, SPTA1, SPTSSB, SRCAP, SRCIN1, SRD5A1, SREK1IP1, SRPRA, SRRM3, SRSF11, SSB, SSNA1, SSTR4, ST3GAL1, ST3GAL3, ST6GALNAC3, ST6GALNAC6, ST7-OT4, ST8SIA2, ST8SIA5, STAC,
STAG3L4, STAM, STARD5, STAT2, STAT6, STEAP1B, STING1, STK11IP, STK32C, STK36, STK40, STOML1, STRADA, STRIP2, STRN, STRN3, STT3A, STX11, STX4, STX8, SUGP2, SULT1C2, SULT2A1, SUOX, SUPT3H,
SUPT4H1, SUPT6H, SURF1, SUSD1, SUSD4, SV2C, SVIL, SVOP, SWI5, SYCE2, SYCP2L, SYF2, SYK, SYN1, SYN3, SYNGR1, SYNPO2, SYP, SYPL2, SYT15, SYT9, SYTL1, SYVN1, TAB3, TAC1,
TACC3, TACR3, TADA3, TAF12, TAF2, TAF3, TAF5L, TAF6L, TAF9, TAFA4, TAGLN, TAMALIN, TARP, TAS1R3, TASOR2, TATDN1, TBC1D22A, TBC1D8B, TBC1D9, TBL3, TBX1, TBX2, TBXA2R, TCEAL3, TCEAL5,
TCF21, TCP11L2, TDG, TEC, TEF, TEFM, TEKT4, TENT4A, TENT5A, TENT5C, TERT, TESK1, TESK2, TESMIN, TEX264, TFAP2E, TFB1M, TFEC, TFF1, TFF3, TGFB1I1, TGFBR1, THAP2, THAP7-AS1, THEMIS2,
THNSL1, THOC3, THOC5, THOC7, THYN1, TIAM1, TIGD3, TIGD7, TIMM10B, TIMM17A, TIMM8B, TINCR, TIPE2, TIPIN, TLCD3A, TLCD4-RWDD3, TLE2, TLE5, TLL2, TLR10, TLR4, TLR5, TLR6, TM4SF5, TM6SF1,
TM7SF2, TM9SF1, TMCO4, TMED1, TMEM106A, TMEM108, TMEM11, TMEM116, TMEM117, TMEM121B, TMEM126B, TMEM128, TMEM130, TMEM143, TMEM145, TMEM147, TMEM160, TMEM161B, TMEM167A, TMEM169, TMEM192, TMEM198B, TMEM203, TMEM215, TMEM220,
TMEM221, TMEM229B, TMEM232, TMEM255B, TMEM26, TMEM267, TMEM272, TMEM35A, TMEM37, TMEM38B, TMEM39B, TMEM40, TMEM43, TMEM45A, TMEM52, TMEM54, TMEM60, TMEM67, TMEM74, TMEM80, TMEM86A, TMEM8B, TMEM91, TMPPE, TMPRSS2,
TMSB15A, TMT1A, TMTC2, TNFAIP6, TNFAIP8L2-SCNM1, TNFRSF14, TNFRSF19, TNFRSF1B, TNFRSF8, TNFSF12, TNFSF12-TNFSF13, TNFSF13, TNK2, TNNT1, TNS4, TOB2P1, TOMM20L, TOP6BL, TOR1A, TOX, TOX2, TOX4, TP63, TPGS1, TPH2,
TPMT, TPPP3, TRAPPC11, TRAPPC2B, TRAPPC2L, TRAPPC4, TRHDE, TRIM15, TRMT10A, TRMT5, TROAP, TRPC4, TSACC, TSC1, TSG101, TSLIG3C, TSNARE1, TSPAN1, TSPAN10, TSPAN2, TSPAN33, TSPAN8, TSR3, TTC23L, TTC29,
TTC3, TTC8, TTF2, TTI1, TTI2, TTLL1, TTLL11, TTLL13, TTLL3, TTLL5, TTLL6, TTLL7, TTR, TUBA8, TUBAL3, TUBB3, TUBB4A, TUBG1, TUBGCP4, TUT1, TWSG1, TXN2, TXNDC17, TXNIP, TYK2,
TYMSOS, TYRO3, UBE2D4, UBE2T, UBE2W, UBE3C, UBFD1, UBL5, UBTF, UBXN8, UCHL3, UCHL5, UCP1, UFD1, UGT2A3, UGT2B15, ULBP3, UNC50, UNC5A, UNC5CL, UNC5D, UNKL, UPK3A, UPK3B, UQCR10,
UQCR11, UQCRC2, UQCRH, URGCP, USE1, USP13, USP2, USP34, USP4, USP46, USP49, USP51, USP53, UST, UTP25, UTP4, UTS2B, VAMP2, VANGL2, VASH1, VASH2, VAT1L, VEGFB, VEGFD, VEPH1,
VIL1, VNN3P, VPS11, VPS16, VPS28, VPS33A, VPS45, VPS50, VPS54, VRK3, VSIG1, VSTM2A, VSTM2L, VTI1A, VTRNA1-1, VWA3B, VWA5A, WARS1, WARS2, WASF3, WASH2P, WASHC2C, WBP11, WBP2, WBP2NL,
WDFY3, WDR25, WDR54, WDR59, WDR5B, WDR77, WDR90, WDR91, WFDC1, WFDC10A, WHAMMP3, WIPI1, WNK2, WNK3, WNT1, WNT10A, WNT5A, WT1, WTIP, XAB2, XK, XKR4, XRCC1, XRCC3, YEATS4,
YIF1B, YIPF1, YPEL1, YPEL3, YRDC, ZBBX, ZBED2, ZBTB20, ZBTB26, ZBTB3, ZBTB47, ZBTB49, ZBTB8B, ZCCHC10, ZCCHC12, ZCCHC14, ZCCHC9, ZDHHC1, ZDHHC23, ZDHHC24, ZDHHC3, ZDHHC6, ZDHHC7, ZDHHC9, ZFAND4,
ZFC3H1, ZFP28, ZFP3, ZFP37, ZFYVE21, ZFYVE9, ZMYND10, ZNF112, ZNF114, ZNF132, ZNF133, ZNF134, ZNF142, ZNF155, ZNF174, ZNF20, ZNF212, ZNF221, ZNF225, ZNF226, ZNF229, ZNF233, ZNF250, ZNF252P, ZNF252P-AS1,
ZNF260, ZNF263, ZNF275, ZNF283, ZNF285, ZNF286B, ZNF292, ZNF300, ZNF302, ZNF32, ZNF324B, ZNF333, ZNF337, ZNF346, ZNF354B, ZNF354C, ZNF385B, ZNF391, ZNF397, ZNF419, ZNF420, ZNF43, ZNF432, ZNF443, ZNF461,
ZNF470, ZNF471, ZNF474, ZNF480, ZNF487, ZNF488, ZNF503, ZNF506, ZNF510, ZNF514, ZNF527, ZNF528, ZNF546, ZNF547, ZNF559-ZNF177, ZNF561, ZNF562, ZNF571, ZNF573, ZNF576, ZNF582, ZNF584, ZNF585A, ZNF585B, ZNF594,
ZNF614, ZNF620, ZNF623, ZNF630, ZNF695, ZNF696, ZNF697, ZNF7, ZNF70, ZNF701, ZNF703, ZNF706, ZNF717, ZNF721, ZNF726, ZNF75A, ZNF77, ZNF773, ZNF774, ZNF780B, ZNF783, ZNF784, ZNF786, ZNF789, ZNF790,
ZNF804B, ZNF81, ZNF813, ZNF816, ZNF816-ZNF321P, ZNF837, ZNF84, ZNF843, ZNF845, ZNF846, ZNF853, ZNF880, ZNF883, ZNHIT1, ZP3, ZRSR2, ZSCAN12, ZSCAN16, ZSCAN20, ZWINT
